# frontotemporal dementia

Organism: Mus musculus
Source: Alliance of Genome Resources disease annotations
Evidence codes: IEA electronic annotation; TAS traceable author statement

A dementia characterized by progressive neuronal loss predominantly involving the frontal and/or temporal lobes of the brain resulting in a gradual and progressive decline in behavior or language.

Associated genes (16):
- Lrrk2 (leucine-rich repeat kinase 2): marker via orthology, IEA based on LRRK2 (Hsa)
- Bace2 (beta-site APP-cleaving enzyme 2): marker via orthology, IEA based on BACE2 (Hsa)
- Ubqln2 (ubiquilin 2): implicated via orthology, IEA based on Ubqn (Dme)
- Ubqln1 (ubiquilin 1): implicated via orthology, IEA based on Ubqn (Dme)
- Vcp (valosin containing protein): implicated, TAS (Vcp<tm1.1Hiok>) PMID:34130995 | implicated via orthology, IEA based on TER94 (Dme)
- Mobp (myelin-associated oligodendrocytic basic protein): implicated via orthology, IEA based on MOBP (Hsa)
- Fus (fused in sarcoma): implicated via orthology, IEA based on FUS (Hsa)
- C9orf72 (C9orf72, member of C9orf72-SMCR8 complex): implicated via orthology, IEA based on alfa-1 (Cel)
- Trem2 (triggering receptor expressed on myeloid cells 2): implicated, TAS (Trem2<em2Bwef>) PMID:28559417
- Map4 (microtubule-associated protein 4): implicated via orthology, IEA based on ptl-1 (Cel)
- Mapt (microtubule-associated protein tau): implicated via orthology, IEA based on MAPT (Hsa), tau (Dme)
- Nefl (neurofilament, light polypeptide): marker via orthology, IEA based on NEFL (Hsa)
- Chmp2b (charged multivesicular body protein 2B): implicated via orthology, IEA based on CHMP2B (Hsa) | implicated, TAS (Chmp2b<tm1.1Hiok>) PMID:34130995
- Tardbp (TAR DNA binding protein): implicated, TAS (Tardbp<em1Rhbr>) PMID:29556029; TAS (Tardbp<tm1.1Hiok>) PMID:34130995 | implicated via orthology, IEA based on TARDBP (Hsa), TBPH (Dme)
- Ubqln4 (ubiquilin 4): implicated via orthology, IEA based on Ubqn (Dme)
- Grn (granulin): implicated via orthology, IEA based on GRN (Hsa), pgrn-1 (Cel)

Further genes annotated to more specific terms (46):
Anxa11, Atf2, Chchd10, Chchd2, Chmp2a, Creb1, Egf, Ewsr1, Fos, Gsto1, Gsto2, Hnmt, Hnrnpa1, Hnrnpa2b1, Hnrnpa3, Hnrnpab, Map2k6, Msi1, Msi2, Psen1, Psmc5, Snca, Sncb, Sqstm1, Taf15,
Tbk1, Tnf, Tuba1a, Tuba1b, Tuba1c, Tuba3a, Tuba3b, Tuba4a, Tuba8, Tubal3, Tubb1, Tubb2a, Tubb2b, Tubb3, Tubb4a, Tubb4b, Tubb5, Tubb6, Ubqln3, Ubqln5, Ubqlnl

Identifier: DOID:9255
Synonyms: DDPAC; disinhibition dementia parkinsonism amyotrophy complex; Disinhibition Dementia Parkinsonism Amytrophy Complex; Familial Pick's Disease; Familial Pick Disease; FLDEM
Parent terms: is a basal ganglia disease; is a Frontotemporal Lobar Degeneration
Child terms with annotated genes: inclusion body myopathy with Paget disease of bone and frontotemporal dementia (11); frontotemporal dementia 1 (2); amyotrophic lateral sclerosis type 6 (5); amyotrophic lateral sclerosis type 15 (6); amyotrophic lateral sclerosis type 22 (8); frontotemporal dementia 2 (2); Pick's disease (18); Frontotemporal Dementia and/or Amyotrophic Lateral Sclerosis (8)
